GO term: SRP-dependent cotranslational protein targeting to membrane, translocation
Species: Gallus gallus
Database: Gene Ontology annotations
Description: The process during cotranslational membrane targeting wherein proteins move across a membrane. SRP and its receptor initiate the transfer of the nascent chain across the endoplasmic reticulum (ER) membrane; they then dissociate from the chain, which is transferred to a set of transmembrane proteins, collectively called the translocon. Once the nascent chain translocon complex is assembled, the elongating chain passes directly from the large ribosomal subunit into the centers of the translocon, a protein-lined channel within the membrane. The growing chain is never exposed to the cytosol and does not fold until it reaches the ER lumen.
Identifier: GO:0006616
Synonyms: SRP-dependent cotranslational membrane targeting, translocation; SRP-dependent cotranslational protein-membrane targeting, translocation; translocation during SRP-dependent cotranslational protein targeting to membrane
Parent terms: is a intracellular protein transmembrane transport; part of SRP-dependent cotranslational protein targeting to membrane
Aspect: biological process
Evidence codes: IBA biological aspect of ancestor; IEA electronic annotation

Genes annotated directly (4):
- SEC61A1 (Sec61 translocon alpha 1 subunit): involved in, IBA; IEA
- SEC61A2 (Sec61 translocon alpha 2 subunit): involved in, IBA
- SRP54 (signal recognition particle 54): involved in, IBA
- TRAM1L1 (translocation associated membrane protein 1-like 1): involved in, IEA
